Organism: Homo sapiens
Source: Enrichr library Rummagene signatures
Set type: gene sets mined from supplementary tables of open-access papers
Resource: https://rummagene.com/

Labelled up (707):
ABCA6 ABCA9 ABCB9 ABHD17A ABI3 ABTB1 ACAP1 ACCS ADAM28 ADAM33 ADAM8 ADAP2 ADCY4 ADCY7 ADGRE1 ADGRE2 ADGRE5 ADGRG3 ADGRG5 AIF1 AIM2 AKNA ALOX5 ALOX5AP ALPK1
ALPK2 AMPD3 ANKRD13D ANXA2R AP5B1 APBB1IP APBB3 APOBR APOL1 APOL2 APOL3 APOL4 AQP9 ARAP1 ARAP3 ARHGAP15 ARHGAP25 ARHGAP27 ARHGAP30 ARHGAP4 ARHGAP45 ARHGAP9 ARHGDIB ARHGEF1 ARHGEF18
ARHGEF6 ARID5A ARL11 ARL4C ARPC3 ARPC5 ARRB2 ASIC3 ATG16L2 ATP2A3 B2M BANK1 BCL2A1 BID BIN2 BIN3 BST1 BTBD19 BTG1 BTK C3AR1 C5AR1 C5AR2 CACNA1C CALHM2
CALHM6 CARD9 CARMIL2 CASP4 CASP5 CASP8 CBFA2T3 CCDC69 CCDC88B CCL8 CCNL1 CCR5 CD101 CD1D CD2 CD300A CD300C CD300E CD300LB CD300LF CD33 CD37 CD38 CD3G CD52
CD53 CD68 CD69 CD74 CD83 CD84 CD86 CD8A CDA CDC42SE1 CDC42SE2 CDH19 CDKN2D CEACAM3 CEACAM4 CELF2 CERKL CFLAR CFP CHFR CHST11 CIDEB CIITA CLEC12A CLEC4E
CLEC5A CMKLR1 CMTM3 CMTM6 CNPY3 CORO1A CORO7 COTL1 COX17 CR1 CR1L CRIP1 CRTC2 CSF3R CSGALNACT2 CST7 CTBS CTNNA3 CTSS CXCL1 CXCL2 CXCL3 CXCR2 CXCR4 CYB5R4
CYBA CYBB CYSLTR1 CYTH1 CYTH4 CYTIP DAPK2 DAPP1 DAZAP2 DBNL DDX39B DEF6 DEF8 DENND1C DENND2D DENND3 DENND5A DGKA DGKG DGLUCY DHX58 DOCK8 DOK2 DPEP2 DSE
DYNLT4 DYSF EAF2 EDA2R EDEM2 EFHD2 EGLN2 ELF4 ELMO1 EMB EMP3 ENGASE EVI2A EVI2B EVL EZH1 F13A1 FAM156A FAM156B FAM221A FAM47E FAM47E-STBD1 FAM78A FBXO6 FCER1G
FCGR1A FCGR1BP FCGR2A FCGR2B FCGR2C FCGR3A FCGR3B FCHO1 FCHSD1 FCMR FCN1 FCN2 FERMT3 FES FFAR2 FGD2 FGD3 FGR FLI1 FLT3LG FMNL1 FOSL2 FOXN3 FPR1 FUT7
FYB1 GAB2 GAB3 GAB4 GALNS GAPT GBGT1 GBP1 GBP2 GBP3 GGT5 GGTA1 GIMAP1 GIMAP5 GIMAP6 GIMAP7 GIMAP8 GLIPR1 GLIPR2 GMFG GMIP GPBAR1 GPR132 GPR17 GPR183
GPR65 GPR84 GPSM3 GRAP GRAPL GRB2 GRK2 GRK3 GSTK1 GZMA GZMB GZMH GZMM HACD4 HAL HAVCR2 HCAR2 HCAR3 HCK HCLS1 HCN3 HCST HK3 HLA-DMA HLA-DMB
HLA-DOB HLA-DQB1 HLA-DQB2 HLA-DRA HLA-DRB1 HLA-DRB3 HLA-DRB4 HLA-DRB5 HLX HSD17B11 HSH2D HVCN1 ICAM2 IFI30 IFNAR2 IFNGR1 IGSF6 IKBKB IKZF1 IL10RA IL10RB IL12RB1 IL16 IL17RA IL27RA
IL2RG IL4R IL6R IL7 INMT INPP5D INTS6L IPCEF1 IQSEC1 IRAK3 IRF1 IRF2 IRF5 IRF8 IRF9 ITGAL ITGAM ITGAX ITGB2 JAK3 KAT8 KCNAB2 KDM4B KIAA0040 KLF13
KLF2 KLF6 KLHDC1 KLHL6 L3MBTL1 LAPTM5 LAT LAT2 LCP1 LCP2 LFNG LGALS9 LGALS9B LGALS9C LILRA1 LILRA2 LILRA3 LILRA4 LILRA5 LILRA6 LILRB1 LILRB2 LILRB5 LIMD2 LINGO3
LITAF LMO2 LRCH4 LRMDA LRRC25 LSP1 LST1 LTB LTB4R LTB4R2 LTK LY86 LY9 LYN LYSMD2 MAN2A2 MAN2B1 MANBA MAP3K3 MAP3K8 MAP4K2 MAPK8IP3 MBD2 MCEMP1 MCL1
MFNG MICAL1 MICAL3 MILR1 MMP19 MMP9 MNDA MOB3A MPEG1 MPP3 MPPE1 MR1 MS4A4A MS4A4E MS4A6A MS4A6E MSL3 MX1 MX2 MYD88 MYO15B MYO1F MYO1G MYO9B N4BP2L1
NAAA NADSYN1 NAV1 NBEAL2 NCF1 NCF1B NCF1C NCF2 NCF4 NCKAP1L NDST2 NFAM1 NFKB1 NFKBIZ NIBAN1 NINJ1 NINJ2 NKG7 NLRC5 NLRP1 NLRP3 NMI NMUR1 NOD2 NOTCH1
NPHP3 NPHP4 NPR1 NPR2 NR4A2 NRROS NSMAF NTN5 OAS1 OSCAR OSTF1 P2RX6 P2RX7 P2RY13 PACS2 PADI4 PARP10 PARP8 PARVG PBX2 PCDHGA7 PCDHGA9 PCED1B PDCD1 PDCD1LG2
PDE1C PELI1 PGLYRP1 PGS1 PHF21A PHLDB1 PIK3AP1 PIK3CD PIK3CG PIK3IP1 PIK3R5 PILRB PLA2G6 PLAC8 PLBD1 PLCB2 PLD4 PLEK PLEKHO1 PLEKHO2 PLXNC1 PNRC1 POLM POU2F2 PPBP
PPM1F PPM1M PPP1R18 PRAM1 PRDM1 PREX1 PRF1 PRKCD PRKD2 PROK2 PRUNE2 PSD4 PSMB10 PSMB8 PSMB9 PSTPIP1 PTAFR PTEN PTGER2 PTGER4 PTK2B PTPN18 PTPN22 PTPN6 PTPN7
PTPRC PTPRCAP PTPRE PYCARD PYGL PYHIN1 QPCT RAB27A RABL2A RABL2B RAC2 RALGDS RASA3 RASAL3 RASGRP2 RASGRP4 RASSF2 RASSF3 RASSF4 RCBTB2 RCSD1 RELT REM1 RENBP RGS10
RGS11 RGS14 RGS19 RHBDF2 RILPL2 RIN3 RINL RIPK3 RIPOR2 RNASE6 RNASEK RNASET2 RNF130 RNF144B RNF166 RNF19B RNF207 RP2 RPS6KA1 RTP4 RUNX1 RUNX3 S100A9 S1PR4 S1PR5
SAMSN1 SASH3 SCARF1 SEC31B SECTM1 SELL SELPLG SEMA3B SEMA4A SEMA4D SERPINB8 SH2D3C SH3BGRL SH3BP1 SH3BP2 SHFL SHKBP1 SIGLEC10 SIGLEC11 SIGLEC14 SIGLEC16 SIGLEC5 SIGLEC6 SIPA1 SIRPA
SIRPB1 SIRPG SLA SLA2 SLC11A1 SLC12A9 SLC15A3 SLC25A34 SLC27A1 SLC27A3 SLC38A11 SLC45A4 SLC49A3 SLC6A6 SLC9A8 SMAP2 SNAP23 SNX10 SNX20 SOWAHD SP110 SPATA13 SPI1 SRGN ST8SIA4
STAB1 STARD13 STARD5 STAT2 STAT5B STAT6 STK10 STK17B STX11 STX16 STXBP2 SULT1A1 SULT1A2 SULT1A3 SULT1A4 SUSD6 SYK SYTL1 TAFAZZIN TAGAP TAMALIN TAP1 TAP2 TAPBP TAPBPL
TASL TBC1D10C TBC1D22A TBX21 TBX3 TBXAS1 TCEA2 TCIRG1 TESPA1 TFEC TIPE2 TLR2 TLR6 TLR8 TMC6 TMC8 TMEM132C TMEM140 TMEM150B TMEM154 TMEM170B TMEM273 TMEM71 TMEM91 TMIE
TNFAIP2 TNFAIP3 TNFAIP8 TNFRSF10A TNFRSF10B TNFRSF10C TNFRSF10D TNFRSF14 TNFRSF1B TNFRSF4 TNFSF13B TNFSF14 TNFSF8 TRAF3IP3 TRAPPC14 TREM2 TRIM21 TRIM25 TRIM38 TRPV2 TTLL3 TYK2 TYMP TYROBP UBA7
UBE2L6 UNC13D USF1 USP4 UVSSA VASP VAV1 VMAC VSIR WAS WDFY2 WDFY4 WIPF1 XCL1 XCL2 XPO6 YJU2B YPEL3 ZAP70 ZBP1 ZFP36L2 ZFYVE28 ZMAT1 ZNF112 ZNF248
ZNF276 ZNF467 ZNF667 ZNF76 ZNF846 ZRSR2 ZRSR2P1

Set: PMC6961210-mmc4.xlsx-Multitissue UP-Ensembl Gene ID
Study: PMC6961210
